microRNA set: COL6A6
Species: Homo sapiens
Database: miEAA, miRTarBase mature

microRNAs (1):
hsa-miR-335-5p
